Organism: Arabidopsis thaliana
Source: AGRIS AtRegNet (part 1 of 4)

DAP-seq targets, PMID 27203113 (9699):
3xHMG-box1, 4CL1, 4CL3, 4CL5, 4CL8, 5PTASE11, 5PTase12, A/N-InvA, A/N-InvB, AAC1, AAE13, AAE15, AAE16, AAE17, AAE2, AAE3, AAE7, AAO2, AAP1, AAP2, AAP3, AAP4, AAP5, AAP6, AAP7,
AAP8, AAPT2, AARE, AAS, AAT, AATP1, ABA1, ABA4, ABC1, ABC4, ABCA2, ABCA4, ABCA6, ABCB11, ABCB13, ABCB14, ABCB15, ABCB16, ABCB17, ABCB18, ABCB19, ABCB2, ABCB20, ABCB21, ABCB24,
ABCB27, ABCB28, ABCB3, ABCB4, ABCB7, ABCB9, ABCC12, ABCC13, ABCC2, ABCC6, ABCE2, ABCG1, ABCG15, ABCG16, ABCG18, ABCG20, ABCG22, ABCG23, ABCG28, ABCG29, ABCG33, ABCG34, ABCG35, ABCG39, ABCG4,
ABCG40, ABCG6, ABCI12, ABCI13, ABCI8, ABF1, ABI3, ABI4, ABIL2, ABO6, ABR1, ACA11, ACA2, ACA3, ACA4, ACA6, ACA7, ACA8, ACA9, ACBP3, ACBP6, ACC1, ACD1-LIKE, ACD11, ACD32.1,
ACDO1, ACHT1, ACHT4, ACHT5, ACLA-1, ACLA-2, ACLB-1, ACLB-2, ACO2, ACO3, ACOS5, ACP1, ACR10, ACR4, ACR5, ACR7, ACS, ACS10, ACS6, ACS7, ACS8, ACT12, ACT7, ACT8, ADC1,
ADF10, ADF2, ADF4, ADF5, ADF7, ADF9, ADH1, ADK1, ADK2, ADL6, ADPG1, ADR1, ADR1-L3, ADS2, ADS4, ADT1, ADT4, ADT5, AE7, AER, AFB2, AFB5, AFH1, AFH14, AFO,
AFP2, AFP3, AGD1, AGD2, AGD4, AGD6, AGF2, AGL12, AGL16, AGL17, AGL20, AGL21, AGL24, AGL26, AGL31, AGL34, AGL36, AGL39, AGL41, AGL42, AGL46, AGL48, AGL49, AGL54, AGL55,
AGL56, AGL6, AGL66, AGL79, AGL8, AGL81, AGL91, AGL94, AGL95, AGO1, AGO10, AGO3, AGO4, AGO9, AGP10, AGP13, AGP16, AGP18, AGP19, AGP2, AGP20, AGP23, AGP24, AGP26, AGP3,
AGP30, AGP4, AGP5, AGP6, AGT2, AGT3, AHA10, AHBP-1B, AHG2, AHL1, AHL20, AHL22, AHP1, AHP2, AHP3, AHP5, AIB, AIG1, AIL5, AIL6, AIM1, AIP2, AIP3, AIR1, AIR9,
AIRP2, AK-HSDH I, AK-LYS1, AKR2B, AL2, ALA2, ALATS, ALDH10A9, ALDH12A1, ALDH2C4, ALDH3H1, ALE1, ALG10, ALG12, ALG3, ALIS5, ALMT1, ALPHA DOX2, alpha-ADR, ALPHA-SNAP1, ALPHA-SNAP2, ALPHA-VPE, ALY3, AME3, AMI1,
AMR1, AMSH1, AMSH3, AMT1;1, AMT1;3, AMT1;4, ANAC026, ANAC087, ANK, ANK1, ANNAT3, ANNAT4, ANT1, ANTR2, AO1, AOC2, AOC4, AOP1, AOP3, AOX1D, AP1, AP19, AP2, AP3, AP4.3A,
APA1, APC10, APC2, APC8, APG5, APG7, APK, APL, APL2, APO1, APR1, APRL4, APRR2, APS1, APT3, APT4, APX1, APX5, APX6, APY1, APY2, AR781, ARA-2, ARAB-1, ARABIDILLO-1,
ARABIDILLO-2, ARAC1, ARAC5, ARAD1, ARC3, ARC5, ARCK1, ARF1, ARF10, ARF11, ARF12, ARF16, ARF19, ARF2, ARF20, ARF3, ARFB1B, ARG1, ARI1, ARI5, ARIA, ARK3, ARLA1C, ARO1, ARO3,
ARP4A, arpc2b, ARPC3, ARR4, ARR6, ARR7, ARR9, ArRABA1h, ARSK1, AS1, AS2, ASA2, ASB1, ASD2, ASE1, ASE2, ASE3, ASF1B, ASG3, ASG7, ASG8, ASHH1, ASIL1, ASL15, ASL5,
ASL9, ASML2, ASP4, AST56, AST91, ASY3, AT-HF, AT-HSFA5, AT-IE, AT14A, AT1G01080, AT1G01130, AT1G01150, AT1G01250, AT1G01260, AT1G01310, AT1G01320, AT1G01355, AT1G01450, AT1G01490, AT1G01500, AT1G01570, AT1G01640, AT1G01660, AT1G01725,
AT1G01830, AT1G01930, AT1G01980, AT1G02020, AT1G02080, AT1G02110, AT1G02150, AT1G02210, AT1G02228, AT1G02260, AT1G02330, AT1G02360, AT1G02391, AT1G02420, AT1G02460, AT1G02590, AT1G02650, AT1G02670, AT1G02700, AT1G02870, AT1G02890, AT1G02952, AT1G02990, AT1G03030, AT1G03040,
AT1G03140, AT1G03210, AT1G03220, AT1G03365, AT1G03390, AT1G03520, AT1G03545, AT1G03560, AT1G03580, AT1G03610, AT1G03620, AT1G03640, AT1G03650, AT1G03710, AT1G03740, AT1G03830, AT1G03920, AT1G04000, AT1G04140, AT1G04210, AT1G04230, AT1G04360, AT1G04430, AT1G04480, AT1G04560,
AT1G04660, AT1G04700, AT1G04770, AT1G04850, AT1G04890, AT1G04900, AT1G04910, AT1G04970, AT1G05060, AT1G05061, AT1G05150, AT1G05170, AT1G05270, AT1G05320, AT1G05370, AT1G05380, AT1G05450, AT1G05520, AT1G05540, AT1G05550, AT1G05650, AT1G05660, AT1G05700, AT1G05710, AT1G05730,
AT1G05835, AT1G05930, AT1G05950, AT1G05960, AT1G05970, AT1G05990, AT1G06000, AT1G06002, AT1G06090, AT1G06100, AT1G06120, AT1G06265, AT1G06270, AT1G06340, AT1G06500, AT1G06550, AT1G06630, AT1G06640, AT1G06650, AT1G06710, AT1G06790, AT1G06810, AT1G06880, AT1G06980, AT1G06990,
AT1G07030, AT1G07050, AT1G07100, AT1G07220, AT1G07270, AT1G07280, AT1G07300, AT1G07450, AT1G07460, AT1G07485, AT1G07520, AT1G07615, AT1G07650, AT1G07680, AT1G07710, AT1G07760, AT1G07795, AT1G07930, AT1G08035, AT1G08040, AT1G08270, AT1G08340, AT1G08350, AT1G08410, AT1G08440,
AT1G08590, AT1G08610, AT1G08760, AT1G08800, AT1G08870, AT1G08890, AT1G08910, AT1G08950, AT1G09010, AT1G09026, AT1G09050, AT1G09060, AT1G09110, AT1G09170, AT1G09220, AT1G09250, AT1G09280, AT1G09290, AT1G09310, AT1G09330, AT1G09360, AT1G09390, AT1G09400, AT1G09440, AT1G09460,
AT1G09575, AT1G09665, AT1G09794, AT1G09820, AT1G09870, AT1G09880, AT1G09980, AT1G10020, AT1G10100, AT1G10120, AT1G10140, AT1G10220, AT1G10300, AT1G10310, AT1G10350, AT1G10380, AT1G10410, AT1G10417, AT1G10440, AT1G10490, AT1G10530, AT1G10657, AT1G10745, AT1G10747, AT1G10750,
AT1G10800, AT1G10820, AT1G10865, AT1G10900, AT1G10990, AT1G11050, AT1G11060, AT1G11070, AT1G11090, AT1G11112, AT1G11200, AT1G11210, AT1G11230, AT1G11320, AT1G11330, AT1G11340, AT1G11370, AT1G11380, AT1G11410, AT1G11660, AT1G11670, AT1G11710, AT1G11850, AT1G11925, AT1G11990,
AT1G12000, AT1G12064, AT1G12100, AT1G12130, AT1G12180, AT1G12211, AT1G12244, AT1G12330, AT1G12380, AT1G12411, AT1G12423, AT1G12440, AT1G12460, AT1G12490, AT1G12500, AT1G12570, AT1G12810, AT1G12850, AT1G12990, AT1G13040, AT1G13130, AT1G13160, AT1G13190, AT1G13200, AT1G13310,
AT1G13340, AT1G13360, AT1G13370, AT1G13410, AT1G13480, AT1G13520, AT1G13570, AT1G13610, AT1G13630, AT1G13640, AT1G13750, AT1G13820, AT1G13940, AT1G13970, AT1G14020, AT1G14040, AT1G14230, AT1G14260, AT1G14300, AT1G14310, AT1G14315, AT1G14390, AT1G14430, AT1G14460, AT1G14470,
AT1G14560, AT1G14580, AT1G14590, AT1G14600, AT1G14630, AT1G14650, AT1G14688, AT1G15002, AT1G15030, AT1G15120, AT1G15140, AT1G15165, AT1G15175, AT1G15370, AT1G15385, AT1G15400, AT1G15410, AT1G15415, AT1G15470, AT1G15480, AT1G15490, AT1G15600, AT1G15670, AT1G15730, AT1G15740,
AT1G15810, AT1G16022, AT1G16080, AT1G16225, AT1G16360, AT1G16430, AT1G16500, AT1G16660, AT1G16670, AT1G16690, AT1G16770, AT1G16800, AT1G16830, AT1G16858, AT1G16860, AT1G16870, AT1G16940, AT1G16950, AT1G17230, AT1G17232, AT1G17277, AT1G17285, AT1G17300, AT1G17340, AT1G17350,
AT1G17360, AT1G17410, AT1G17430, AT1G17450, AT1G17495, AT1G17620, AT1G17640, AT1G17680, AT1G17830, AT1G17910, AT1G17960, AT1G18070, AT1G18170, AT1G18210, AT1G18265, AT1G18270, AT1G18290, AT1G18390, AT1G18410, AT1G18486, AT1G18550, AT1G18660, AT1G18720, AT1G18760, AT1G18820,
AT1G18871, AT1G19030, AT1G19110, AT1G19115, AT1G19160, AT1G19190, AT1G19230, AT1G19310, AT1G19330, AT1G19340, AT1G19370, AT1G19485, AT1G19650, AT1G19660, AT1G19710, AT1G19720, AT1G19835, AT1G19840, AT1G19860, AT1G19880, AT1G19930, AT1G19970, AT1G19980, AT1G20110, AT1G20220,
AT1G20310, AT1G20410, AT1G20490, AT1G20500, AT1G20540, AT1G20550, AT1G20640, AT1G20657, AT1G20690, AT1G20730, AT1G20795, AT1G20823, AT1G20910, AT1G20920, AT1G20940, AT1G20967, AT1G20990, AT1G21080, AT1G21090, AT1G21400, AT1G21440, AT1G21470, AT1G21475, AT1G21490, AT1G21530,
AT1G21630, AT1G21695, AT1G21730, AT1G21738, AT1G21770, AT1G21810, AT1G21950, AT1G22000, AT1G22060, AT1G22110, AT1G22170, AT1G22180, AT1G22230, AT1G22330, AT1G22403, AT1G22410, AT1G22470, AT1G22490, AT1G22540, AT1G22580, AT1G22600, AT1G22630, AT1G22700, AT1G22720, AT1G22767,
AT1G22810, AT1G22950, AT1G23037, AT1G23040, AT1G23052, AT1G23074, AT1G23100, AT1G23120, AT1G23160, AT1G23200, AT1G23205, AT1G23240, AT1G23300, AT1G23350, AT1G23390, AT1G23450, AT1G23500, AT1G23560, AT1G23620, AT1G23650, AT1G23680, AT1G23724, AT1G23790, AT1G23910, AT1G23940,
AT1G23950, AT1G24010, AT1G24030, AT1G24095, AT1G24110, AT1G24130, AT1G24147, AT1G24148, AT1G24159, AT1G24230, AT1G24300, AT1G24350, AT1G24405, AT1G24485, AT1G24530, AT1G24560, AT1G24600, AT1G24640, AT1G24657, AT1G25260, AT1G25275, AT1G25370, AT1G25390, AT1G25420, AT1G25472,
AT1G26140, AT1G26160, AT1G26170, AT1G26300, AT1G26320, AT1G26370, AT1G26450, AT1G26520, AT1G26540, AT1G26610, AT1G26620, AT1G26640, AT1G26650, AT1G26680, AT1G26730, AT1G26740, AT1G26762, AT1G26771, AT1G26911, AT1G26920, AT1G26921, AT1G26930, AT1G26940, AT1G27008, AT1G27030,
AT1G27100, AT1G27120, AT1G27150, AT1G27180, AT1G27200, AT1G27210, AT1G27220, AT1G27290, AT1G27420, AT1G27461, AT1G27490, AT1G27590, AT1G27595, AT1G27660, AT1G27695, AT1G27890, AT1G27990, AT1G28020, AT1G28090, AT1G28100, AT1G28120, AT1G28135, AT1G28180, AT1G28240, AT1G28250,
AT1G28260, AT1G28280, AT1G28323, AT1G28410, AT1G28447, AT1G28510, AT1G28530, AT1G28570, AT1G28590, AT1G28600, AT1G28640, AT1G28650, AT1G28660, AT1G28680, AT1G28720, AT1G29020, AT1G29025, AT1G29041, AT1G29090, AT1G29110, AT1G29120, AT1G29160, AT1G29190, AT1G29220, AT1G29240,
AT1G29270, AT1G29290, AT1G29370, AT1G29380, AT1G29500, AT1G29520, AT1G29540, AT1G29630, AT1G29650, AT1G29670, AT1G29700, AT1G29730, AT1G29740, AT1G29760, AT1G29840, AT1G29870, AT1G29880, AT1G29965, AT1G30016, AT1G30080, AT1G30090, AT1G30130, AT1G30150, AT1G30200, AT1G30260,
AT1G30290, AT1G30300, AT1G30320, AT1G30350, AT1G30430, AT1G30580, AT1G30600, AT1G30660, AT1G30720, AT1G30730, AT1G30750, AT1G30757, AT1G30780, AT1G30790, AT1G30820, AT1G30910, AT1G30920, AT1G30921, AT1G30925, AT1G30930, AT1G30940, AT1G30960, AT1G31040, AT1G31050, AT1G31072,
AT1G31090, AT1G31100, AT1G31110, AT1G31258, AT1G31319, AT1G31380, AT1G31430, AT1G31440, AT1G31450, AT1G31485, AT1G31490, AT1G31510, AT1G31530, AT1G31550, AT1G31690, AT1G31710, AT1G31720, AT1G31730, AT1G31772, AT1G31780, AT1G31850, AT1G31910, AT1G31935, AT1G31983, AT1G31990,
AT1G32090, AT1G32172, AT1G32250, AT1G32280, AT1G32650, AT1G32670, AT1G32710, AT1G32910, AT1G32920, AT1G32928, AT1G32950, AT1G33010, AT1G33080, AT1G33090, AT1G33100, AT1G33110, AT1G33120, AT1G33180, AT1G33230, AT1G33265, AT1G33270, AT1G33320, AT1G33340, AT1G33430, AT1G33440,
AT1G33470, AT1G33530, AT1G33550, AT1G33590, AT1G33600, AT1G33607, AT1G33680, AT1G33740, AT1G33750, AT1G33760, AT1G33780, AT1G33811, AT1G33890, AT1G33910, AT1G33925, AT1G33970, AT1G34010, AT1G34020, AT1G34040, AT1G34047, AT1G34100, AT1G34250, AT1G34270, AT1G34350, AT1G34360,
AT1G34418, AT1G34419, AT1G34420, AT1G34580, AT1G34640, AT1G34750, AT1G35110, AT1G35170, AT1G35186, AT1G35220, AT1G35333, AT1G35365, AT1G35405, AT1G35420, AT1G35513, AT1G35535, AT1G35545, AT1G35560, AT1G35640, AT1G35660, AT1G35710, AT1G35735, AT1G35740, AT1G35780, AT1G35890,
AT1G35900, AT1G36060, AT1G36070, AT1G36100, AT1G36150, AT1G36185, AT1G36210, AT1G36225, AT1G36250, AT1G36330, AT1G36406, AT1G36420, AT1G36490, AT1G36495, AT1G36630, AT1G36700, AT1G36710, AT1G36933, AT1G36960, AT1G36970, AT1G36990, AT1G37012, AT1G37037, AT1G37110, AT1G38140,
AT1G41880, AT1G42390, AT1G42430, AT1G42440, AT1G42450, AT1G42460, AT1G42470, AT1G42490, AT1G42520, AT1G42698, AT1G42700, AT1G42718, AT1G42745, AT1G42924, AT1G43000, AT1G43030, AT1G43180, AT1G43195, AT1G43260, AT1G43270, AT1G43320, AT1G43387, AT1G43610, AT1G43630, AT1G43666,
AT1G43723, AT1G43765, AT1G43781, AT1G43820, AT1G43835, AT1G43860, AT1G43900, AT1G43997, AT1G44010, AT1G44120, AT1G44191, AT1G44224, AT1G44478, AT1G44510, AT1G44542, AT1G44740, AT1G44760, AT1G44780, AT1G44790, AT1G44830, AT1G44940, AT1G44970, AT1G44990, AT1G45010, AT1G45015,
AT1G45020, AT1G45035, AT1G45120, AT1G45150, AT1G45160, AT1G45229, AT1G45231, AT1G45248, AT1G46120, AT1G46192, AT1G46840, AT1G46984, AT1G47280, AT1G47300, AT1G47320, AT1G47330, AT1G47360, AT1G47395, AT1G47485, AT1G47495, AT1G47520, AT1G47530, AT1G47610, AT1G47640, AT1G47660,
AT1G47780, AT1G47900, AT1G47940, AT1G47970, AT1G47980, AT1G48060, AT1G48080, AT1G48090, AT1G48190, AT1G48195, AT1G48200, AT1G48280, AT1G48325, AT1G48330, AT1G48340, AT1G48390, AT1G48400, AT1G48460, AT1G48560, AT1G48570, AT1G48580, AT1G48610, AT1G48680, AT1G48690, AT1G48745,
AT1G48750, AT1G48820, AT1G48870, AT1G48890, AT1G48953, AT1G49000, AT1G49015, AT1G49230, AT1G49250, AT1G49260, AT1G49330, AT1G49360, AT1G49420, AT1G49450, AT1G49470, AT1G49490, AT1G49520, AT1G49560, AT1G49570, AT1G49580, AT1G49650, AT1G49740, AT1G49750, AT1G49800, AT1G49850,
AT1G49920, AT1G49952, AT1G49975, AT1G49990, AT1G50000, AT1G50020, AT1G50050, AT1G50100, AT1G50120, AT1G50130, AT1G50140, AT1G50220, AT1G50270, AT1G50400, AT1G50510, AT1G50620, AT1G50650, AT1G50730, AT1G50732, AT1G50740, AT1G50750, AT1G50820, AT1G50910, AT1G50930, AT1G50954,
AT1G50970, AT1G51035, AT1G51130, AT1G51160, AT1G51175, AT1G51230, AT1G51250, AT1G51270, AT1G51290, AT1G51310, AT1G51320, AT1G51355, AT1G51370, AT1G51400, AT1G51410, AT1G51480, AT1G51720, AT1G51730, AT1G51745, AT1G51750, AT1G51790, AT1G51802, AT1G51805, AT1G51830, AT1G51840,
AT1G51860, AT1G51870, AT1G51970, AT1G52050, AT1G52070, AT1G52130, AT1G52140, AT1G52180, AT1G52200, AT1G52211, AT1G52342, AT1G52347, AT1G52430, AT1G52470, AT1G52565, AT1G52610, AT1G52620, AT1G52696, AT1G52710, AT1G52780, AT1G52800, AT1G52810, AT1G52820, AT1G52840, AT1G52905,
AT1G52910, AT1G53010, AT1G53050, AT1G53100, AT1G53110, AT1G53200, AT1G53250, AT1G53260, AT1G53290, AT1G53325, AT1G53430, AT1G53460, AT1G53541, AT1G53550, AT1G53600, AT1G53610, AT1G53620, AT1G53635, AT1G53800, AT1G53810, AT1G53930, AT1G54010, AT1G54120, AT1G54200, AT1G54280,
AT1G54610, AT1G54620, AT1G54660, AT1G54680, AT1G54740, AT1G54820, AT1G54850, AT1G54890, AT1G54920, AT1G54955, AT1G55040, AT1G55045, AT1G55070, AT1G55140, AT1G55175, AT1G55200, AT1G55210, AT1G55221, AT1G55260, AT1G55340, AT1G55360, AT1G55440, AT1G55535, AT1G55546, AT1G55590,
AT1G55770, AT1G55805, AT1G55830, AT1G55915, AT1G56020, AT1G56045, AT1G56060, AT1G56130, AT1G56140, AT1G56150, AT1G56220, AT1G56230, AT1G56233, AT1G56242, AT1G56300, AT1G56310, AT1G56350, AT1G56385, AT1G56400, AT1G56420, AT1G56480, AT1G56490, AT1G56530, AT1G56630, AT1G56700,
AT1G56710, AT1G56720, AT1G57590, AT1G57600, AT1G57610, AT1G57660, AT1G57670, AT1G57700, AT1G57730, AT1G57770, AT1G57790, AT1G57860, AT1G57906, AT1G58037, AT1G58055, AT1G58060, AT1G58090, AT1G58110, AT1G58225, AT1G58235, AT1G58242, AT1G58245, AT1G58265, AT1G58310, AT1G58400,
AT1G58410, AT1G58420, AT1G58460, AT1G58590, AT1G59453, AT1G59630, AT1G59725, AT1G59740, AT1G59780, AT1G59790, AT1G59950, AT1G59970, AT1G60020, AT1G60060, AT1G60095, AT1G60180, AT1G60230, AT1G60290, AT1G60330, AT1G60410, AT1G60420, AT1G60480, AT1G60545, AT1G60560, AT1G60580,
AT1G60640, AT1G60890, AT1G60910, AT1G61060, AT1G61150, AT1G61260, AT1G61270, AT1G61300, AT1G61350, AT1G61370, AT1G61430, AT1G61460, AT1G61490, AT1G61540, AT1G61575, AT1G61610, AT1G61650, AT1G61660, AT1G61667, AT1G61685, AT1G61690, AT1G61740, AT1G61750, AT1G61770, AT1G61790,
AT1G61830, AT1G61840, AT1G61890, AT1G61900, AT1G61920, AT1G61930, AT1G61960, AT1G61980, AT1G62030, AT1G62045, AT1G62050, AT1G62075, AT1G62085, AT1G62120, AT1G62150, AT1G62170, AT1G62220, AT1G62240, AT1G62301, AT1G62305, AT1G62310, AT1G62333, AT1G62350, AT1G62370, AT1G62410,
AT1G62421, AT1G62520, AT1G62530, AT1G62550, AT1G62660, AT1G62680, AT1G62780, AT1G62835, AT1G62860, AT1G62950, AT1G62978, AT1G63060, AT1G63070, AT1G63100, AT1G63140, AT1G63230, AT1G63290, AT1G63295, AT1G63300, AT1G63470, AT1G63480, AT1G63530, AT1G63550, AT1G63570, AT1G63580,
AT1G63630, AT1G63720, AT1G63740, AT1G63820, AT1G63835, AT1G63840, AT1G63860, AT1G63870, AT1G63980, AT1G64050, AT1G64190, AT1G64235, AT1G64255, AT1G64270, AT1G64295, AT1G64330, AT1G64355, AT1G64370, AT1G64385, AT1G64540, AT1G64600, AT1G64610, AT1G64620, AT1G64650, AT1G64680,
AT1G64710, AT1G64820, AT1G64870, AT1G64890, AT1G64910, AT1G65020, AT1G65030, AT1G65070, AT1G65090, AT1G65150, AT1G65160, AT1G65280, AT1G65385, AT1G65481, AT1G65541, AT1G65550, AT1G65560, AT1G65642, AT1G65710, AT1G65720, AT1G65750, AT1G65810, AT1G65830, AT1G65850, AT1G65875,
AT1G65907, AT1G65920, AT1G65940, AT1G65985, AT1G65990, AT1G66070, AT1G66110, AT1G66130, AT1G66180, AT1G66190, AT1G66210, AT1G66245, AT1G66310, AT1G66450, AT1G66475, AT1G66480, AT1G66510, AT1G66540, AT1G66710, AT1G66790, AT1G66880, AT1G66890, AT1G66920, AT1G66930, AT1G67010,
AT1G67025, AT1G67120, AT1G67130, AT1G67180, AT1G67250, AT1G67280, AT1G67300, AT1G67310, AT1G67328, AT1G67340, AT1G67350, AT1G67410, AT1G67430, AT1G67455, AT1G67570, AT1G67580, AT1G67590, AT1G67600, AT1G67635, AT1G67640, AT1G67645, AT1G67700, AT1G67720, AT1G67792, AT1G67850,
AT1G67865, AT1G67910, AT1G67920, AT1G67950, AT1G68030, AT1G68040, AT1G68110, AT1G68140, AT1G68160, AT1G68200, AT1G68250, AT1G68400, AT1G68410, AT1G68440, AT1G68470, AT1G68490, AT1G68552, AT1G68568, AT1G68630, AT1G68710, AT1G68780, AT1G68920, AT1G69000, AT1G69030, AT1G69060,
AT1G69080, AT1G69100, AT1G69150, AT1G69160, AT1G69170, AT1G69190, AT1G69252, AT1G69360, AT1G69400, AT1G69420, AT1G69460, AT1G69526, AT1G69570, AT1G69572, AT1G69580, AT1G69610, AT1G69760, AT1G69860, AT1G69980, AT1G69990, AT1G70080, AT1G70100, AT1G70130, AT1G70150, AT1G70220,
AT1G70250, AT1G70280, AT1G70340, AT1G70360, AT1G70380, AT1G70420, AT1G70450, AT1G70550, AT1G70600, AT1G70620, AT1G70640, AT1G70780, AT1G70782, AT1G70790, AT1G70885, AT1G70900, AT1G71000, AT1G71110, AT1G71180, AT1G71200, AT1G71280, AT1G71360, AT1G71710, AT1G71730, AT1G71760,
AT1G71810, AT1G71870, AT1G71950, AT1G72010, AT1G72070, AT1G72140, AT1G72141, AT1G72170, AT1G72180, AT1G72210, AT1G72220, AT1G72230, AT1G72240, AT1G72250, AT1G72340, AT1G72410, AT1G72416, AT1G72420, AT1G72430, AT1G72460, AT1G72490, AT1G72500, AT1G72510, AT1G72530, AT1G72540,
AT1G72550, AT1G72580, AT1G72620, AT1G72660, AT1G72690, AT1G72700, AT1G72820, AT1G72855, AT1G72890, AT1G72950, AT1G72960, AT1G73066, AT1G73090, AT1G73110, AT1G73160, AT1G73180, AT1G73210, AT1G73340, AT1G73350, AT1G73430, AT1G73480, AT1G73490, AT1G73530, AT1G73550, AT1G73580,
AT1G73700, AT1G73760, AT1G73810, AT1G73820, AT1G73850, AT1G73860, AT1G73930, AT1G73940, AT1G73980, AT1G74060, AT1G74088, AT1G74120, AT1G74150, AT1G74250, AT1G74300, AT1G74320, AT1G74350, AT1G74410, AT1G74448, AT1G74510, AT1G74640, AT1G74730, AT1G74800, AT1G74820, AT1G75140,
AT1G75160, AT1G75163, AT1G75170, AT1G75230, AT1G75290, AT1G75388, AT1G75510, AT1G75530, AT1G75550, AT1G75570, AT1G75580, AT1G75600, AT1G75670, AT1G75710, AT1G75810, AT1G75870, AT1G75970, AT1G75980, AT1G76065, AT1G76070, AT1G76170, AT1G76240, AT1G76270, AT1G76350, AT1G76370,
AT1G76400, AT1G76405, AT1G76460, AT1G76510, AT1G76530, AT1G76550, AT1G76580, AT1G76590, AT1G76600, AT1G76610, AT1G76800, AT1G76870, AT1G76880, AT1G76910, AT1G76911, AT1G76940, AT1G76965, AT1G76980, AT1G77010, AT1G77122, AT1G77131, AT1G77200, AT1G77260, AT1G77270, AT1G77280,
AT1G77310, AT1G77330, AT1G77370, AT1G77500, AT1G77520, AT1G77600, AT1G77610, AT1G77620, AT1G77640, AT1G77670, AT1G77700, AT1G77730, AT1G77840, AT1G77855, AT1G77885, AT1G77940, AT1G77992, AT1G78070, AT1G78110, AT1G78170, AT1G78400, AT1G78420, AT1G78450, AT1G78480, AT1G78560,
AT1G78720, AT1G78730, AT1G78740, AT1G78760, AT1G78820, AT1G78890, AT1G78922, AT1G78930, AT1G79075, AT1G79130, AT1G79150, AT1G79170, AT1G79210, AT1G79480, AT1G79520, AT1G79540, AT1G79600, AT1G79630, AT1G79640, AT1G79710, AT1G79870, AT1G79970, AT1G79990, AT1G80120, AT1G80140,
AT1G80220, AT1G80250, AT1G80290, AT1G80400, AT1G80470, AT1G80520, AT1G80530, AT1G80555, AT1G80610, AT1G80690, AT1G80745, AT1G80831, AT1G80850, AT1G80950, AT2G01010, AT2G01023, AT2G01130, AT2G01240, AT2G01250, AT2G01275, AT2G01330, AT2G01422, AT2G01460, AT2G01510, AT2G01580,
AT2G01600, AT2G01610, AT2G01630, AT2G01640, AT2G01755, AT2G01780, AT2G01800, AT2G01818, AT2G01820, AT2G01900, AT2G01913, AT2G02061, AT2G02430, AT2G02440, AT2G02490, AT2G02515, AT2G02550, AT2G02570, AT2G02620, AT2G02720, AT2G02730, AT2G02770, AT2G02835, AT2G02880, AT2G03100,
AT2G03110, AT2G03140, AT2G03200, AT2G03230, AT2G03240, AT2G03310, AT2G03330, AT2G03460, AT2G03490, AT2G03500, AT2G03565, AT2G03570, AT2G03821, AT2G03900, AT2G03915, AT2G03920, AT2G03950, AT2G03955, AT2G03980, AT2G04041, AT2G04047, AT2G04080, AT2G04190, AT2G04235, AT2G04250,
AT2G04280, AT2G04290, AT2G04300, AT2G04380, AT2G04440, AT2G04495, AT2G04510, AT2G04540, AT2G04590, AT2G04610, AT2G04680, AT2G04710, AT2G04770, AT2G04852, AT2G04865, AT2G04925, AT2G04940, AT2G05040, AT2G05150, AT2G05260, AT2G05270, AT2G05310, AT2G05340, AT2G05390, AT2G05430,
AT2G05510, AT2G05580, AT2G05590, AT2G05635, AT2G05645, AT2G05670, AT2G05760, AT2G05780, AT2G05790, AT2G05800, AT2G05801, AT2G05803, AT2G05812, AT2G05830, AT2G05915, AT2G05920, AT2G05935, AT2G05960, AT2G05970, AT2G05980, AT2G05995, AT2G06020, AT2G06025, AT2G06045, AT2G06090,
AT2G06125, AT2G06296, AT2G06303, AT2G06400, AT2G06560, AT2G06660, AT2G06780, AT2G06830, AT2G06880, AT2G06922, AT2G06930, AT2G07000, AT2G07020, AT2G07070, AT2G07100, AT2G07150, AT2G07220, AT2G07290, AT2G07310, AT2G07360, AT2G07395, AT2G07420, AT2G07530, AT2G07550, AT2G07600,
AT2G07687, AT2G07740, AT2G08986, AT2G09860, AT2G10020, AT2G10160, AT2G10256, AT2G10340, AT2G10530, AT2G10537, AT2G10550, AT2G10602, AT2G10610, AT2G10710, AT2G10830, AT2G10900, AT2G10910, AT2G10931, AT2G10940, AT2G10960, AT2G11010, AT2G11135, AT2G11140, AT2G11210, AT2G11240,
AT2G11300, AT2G11330, AT2G11405, AT2G11460, AT2G11462, AT2G11600, AT2G11610, AT2G11640, AT2G11670, AT2G11720, AT2G11820, AT2G11851, AT2G11880, AT2G12000, AT2G12050, AT2G12290, AT2G12475, AT2G12490, AT2G12630, AT2G12640, AT2G12646, AT2G12660, AT2G12670, AT2G12780, AT2G13125,
AT2G13190, AT2G13230, AT2G13300, AT2G13350, AT2G13420, AT2G13440, AT2G13470, AT2G13542, AT2G13630, AT2G13851, AT2G13950, AT2G13970, AT2G14045, AT2G14110, AT2G14200, AT2G14206, AT2G14247, AT2G14285, AT2G14290, AT2G14420, AT2G14450, AT2G14460, AT2G14510, AT2G14520, AT2G14590,
AT2G14605, AT2G14690, AT2G14692, AT2G14710, AT2G14793, AT2G14830, AT2G14835, AT2G14850, AT2G14860, AT2G14870, AT2G14880, AT2G14910, AT2G14940, AT2G14950, AT2G15045, AT2G15100, AT2G15250, AT2G15270, AT2G15440, AT2G15580, AT2G15590, AT2G15630, AT2G15730, AT2G15750, AT2G15800,
AT2G15815, AT2G15860, AT2G15870, AT2G15910, AT2G16016, AT2G16050, AT2G16080, AT2G16140, AT2G16200, AT2G16225, AT2G16367, AT2G16405, AT2G16490, AT2G16510, AT2G16530, AT2G16550, AT2G16580, AT2G16586, AT2G16595, AT2G16710, AT2G16730, AT2G16800, AT2G16810, AT2G16840, AT2G16860,
AT2G16870, AT2G16880, AT2G16890, AT2G16895, AT2G16955, AT2G16960, AT2G16980, AT2G16990, AT2G17000, AT2G17043, AT2G17050, AT2G17055, AT2G17150, AT2G17490, AT2G17525, AT2G17556, AT2G17610, AT2G17670, AT2G17710, AT2G17740, AT2G17760, AT2G17830, AT2G17880, AT2G18070, AT2G18090,
AT2G18150, AT2G18162, AT2G18193, AT2G18196, AT2G18210, AT2G18240, AT2G18323, AT2G18370, AT2G18420, AT2G18480, AT2G18530, AT2G18540, AT2G18560, AT2G18600, AT2G18630, AT2G18721, AT2G18735, AT2G18740, AT2G18770, AT2G18780, AT2G18850, AT2G18890, AT2G18917, AT2G18938, AT2G18940,
AT2G18969, AT2G18980, AT2G19000, AT2G19050, AT2G19080, AT2G19146, AT2G19160, AT2G19180, AT2G19200, AT2G19300, AT2G19340, AT2G19360, AT2G19385, AT2G19660, AT2G19700, AT2G19730, AT2G19780, AT2G19802, AT2G19803, AT2G19893, AT2G19910, AT2G20030, AT2G20050, AT2G20080, AT2G20100,
AT2G20110, AT2G20142, AT2G20150, AT2G20298, AT2G20320, AT2G20330, AT2G20380, AT2G20450, AT2G20460, AT2G20495, AT2G20500, AT2G20590, AT2G20595, AT2G20740, AT2G20760, AT2G20790, AT2G20921, AT2G20970, AT2G21120, AT2G21185, AT2G21200, AT2G21220, AT2G21235, AT2G21290, AT2G21300

Transcription factor: MYB57 (AT3G01530)
